Organism: Homo sapiens
Source: Harmonizome dataset GeneRIF Biological Term Annotations
Set type: biological term
Association: gene-biological term associations from literature-supported statements describing functions of genes
Measurement: association by literature curation

Genes (8):
CLEC12A, CLEC4D, CLEC4E, CLEC9A, JUN, KDR, NFKB1, SST

Gene list: adjuvants
